TL13-112
Homo sapiens, Probes & Drugs

Targets (6):
- ALK (ALK receptor tyrosine kinase): degrader, inhibitor; biochemical pActivity 9.22; cellular pActivity 7.4
- FER (FER tyrosine kinase): cellular pActivity 7.37
- CRBN (cereblon): cellular pActivity 5.62
- PTK2 (protein tyrosine kinase 2): cellular pActivity 7.6
- RPS6KA1 (ribosomal protein S6 kinase A1): cellular pActivity 6.17
- AURKA (aurora kinase A): cellular pActivity 5.07
